# glucosamine 6-phosphate N-acetyltransferase activity

Organism: Schizosaccharomyces pombe
Source: Gene Ontology annotations
Aspect: molecular function
Evidence codes: IBA biological aspect of ancestor; IEA electronic annotation; ISS sequence or structural similarity

Catalysis of the reaction: D-glucosamine 6-phosphate + acetyl-CoA = N-acetyl-D-glucosamine 6-phosphate + CoA + H+.

Genes annotated directly (1):
- gna1 (glucosamine-phosphate N-acetyltransferase): enables, IEA; ISS; IBA

Identifier: GO:0004343
Synonyms: glucosamine-phosphate N-acetyltransferase activity
Parent terms: is a N-acetyltransferase activity
